# polar microtubule (GO:0005827)

Organism: Homo sapiens
Source: miEAA, GO Annotations indirect mature

microRNAs (182):
hsa-let-7b-5p, hsa-miR-10a-5p, hsa-miR-1199-5p, hsa-miR-1225-3p, hsa-miR-1229-3p, hsa-miR-1233-3p, hsa-miR-1265, hsa-miR-1266-3p, hsa-miR-1271-3p, hsa-miR-1273h-5p, hsa-miR-130a-3p, hsa-miR-130b-3p, hsa-miR-139-3p, hsa-miR-1470, hsa-miR-148b-3p, hsa-miR-149-3p, hsa-miR-150-5p, hsa-miR-15a-5p, hsa-miR-15b-5p, hsa-miR-16-5p, hsa-miR-1825, hsa-miR-187-3p, hsa-miR-18a-3p, hsa-miR-1910-3p, hsa-miR-192-5p,
hsa-miR-193b-3p, hsa-miR-195-5p, hsa-miR-199a-5p, hsa-miR-199b-5p, hsa-miR-19b-3p, hsa-miR-203a-3p, hsa-miR-2116-3p, hsa-miR-214-5p, hsa-miR-215-5p, hsa-miR-218-5p, hsa-miR-2277-3p, hsa-miR-26a-5p, hsa-miR-26b-5p, hsa-miR-301a-3p, hsa-miR-301b-3p, hsa-miR-302a-3p, hsa-miR-302b-3p, hsa-miR-302c-3p, hsa-miR-302d-3p, hsa-miR-302e, hsa-miR-30b-3p, hsa-miR-30c-1-3p, hsa-miR-30c-2-3p, hsa-miR-3116, hsa-miR-3120-3p,
hsa-miR-3121-3p, hsa-miR-3122, hsa-miR-3164, hsa-miR-3165, hsa-miR-3177-5p, hsa-miR-3183, hsa-miR-324-3p, hsa-miR-339-5p, hsa-miR-3529-5p, hsa-miR-3613-5p, hsa-miR-3617-5p, hsa-miR-365a-5p, hsa-miR-365b-5p, hsa-miR-3666, hsa-miR-3689a-3p, hsa-miR-3689b-3p, hsa-miR-3689c, hsa-miR-3691-3p, hsa-miR-372-3p, hsa-miR-373-3p, hsa-miR-379-5p, hsa-miR-383-3p, hsa-miR-3909, hsa-miR-3913-5p, hsa-miR-3929,
hsa-miR-424-5p, hsa-miR-4295, hsa-miR-4302, hsa-miR-4451, hsa-miR-4474-5p, hsa-miR-4475, hsa-miR-4477a, hsa-miR-4478, hsa-miR-450a-1-3p, hsa-miR-4514, hsa-miR-4524a-5p, hsa-miR-4524b-5p, hsa-miR-4536-5p, hsa-miR-454-3p, hsa-miR-4635, hsa-miR-4639-5p, hsa-miR-4645-3p, hsa-miR-4645-5p, hsa-miR-4650-3p, hsa-miR-4663, hsa-miR-4666b, hsa-miR-4667-3p, hsa-miR-4668-3p, hsa-miR-4673, hsa-miR-4685-5p,
hsa-miR-4686, hsa-miR-4692, hsa-miR-4697-3p, hsa-miR-4699-3p, hsa-miR-4705, hsa-miR-4709-5p, hsa-miR-4713-5p, hsa-miR-4723-3p, hsa-miR-4728-5p, hsa-miR-4755-3p, hsa-miR-4761-5p, hsa-miR-4764-5p, hsa-miR-483-3p, hsa-miR-485-5p, hsa-miR-497-5p, hsa-miR-503-5p, hsa-miR-511-3p, hsa-miR-513a-5p, hsa-miR-5197-3p, hsa-miR-519a-3p, hsa-miR-519b-3p, hsa-miR-519c-3p, hsa-miR-520a-3p, hsa-miR-520b-3p, hsa-miR-520c-3p,
hsa-miR-520d-3p, hsa-miR-520e-3p, hsa-miR-520f-3p, hsa-miR-532-3p, hsa-miR-542-3p, hsa-miR-548u, hsa-miR-550a-3-5p, hsa-miR-550a-5p, hsa-miR-5581-3p, hsa-miR-5586-5p, hsa-miR-5587-5p, hsa-miR-577, hsa-miR-591, hsa-miR-6083, hsa-miR-6124, hsa-miR-615-3p, hsa-miR-641, hsa-miR-646, hsa-miR-6511a-5p, hsa-miR-6513-5p, hsa-miR-6514-3p, hsa-miR-661, hsa-miR-668-3p, hsa-miR-670-5p, hsa-miR-671-5p,
hsa-miR-6733-3p, hsa-miR-6734-3p, hsa-miR-6751-3p, hsa-miR-6769b-3p, hsa-miR-6779-5p, hsa-miR-6780a-5p, hsa-miR-6785-5p, hsa-miR-6788-5p, hsa-miR-6799-5p, hsa-miR-6804-5p, hsa-miR-6807-5p, hsa-miR-6811-3p, hsa-miR-6814-5p, hsa-miR-6820-3p, hsa-miR-6837-5p, hsa-miR-6838-5p, hsa-miR-6847-3p, hsa-miR-6852-3p, hsa-miR-6856-3p, hsa-miR-6872-3p, hsa-miR-6880-5p, hsa-miR-6882-3p, hsa-miR-6883-5p, hsa-miR-6884-5p, hsa-miR-7106-5p,
hsa-miR-7111-3p, hsa-miR-7113-5p, hsa-miR-7161-5p, hsa-miR-7977, hsa-miR-8071, hsa-miR-887-5p, hsa-miR-99a-5p
